Familial Glucocorticoid Deficiency
Homo sapiens, Harmonizome dataset DisGeNET Gene-Disease Associations

Link: https://www.disgenet.org/browser/0/1/0/C4049650
Set type: disease
Association: gene-disease associations curated from genetic association studies
Measurement: genetic association by data aggregation from genome-wide association and other genetic association studies

Genes (13):
- TXNRD2 (thioredoxin reductase 2)
- STAR (steroidogenic acute regulatory protein)
- IGF1 (insulin like growth factor 1)
- SOS1 (SOS Ras/Rac guanine nucleotide exchange factor 1)
- NNT (nicotinamide nucleotide transhydrogenase)
- MRAP (melanocortin 2 receptor accessory protein)
- ACD (ACD shelterin complex subunit and telomerase recruitment factor)
- AAAS (aladin WD repeat nucleoporin)
- RASGRF1 (Ras protein specific guanine nucleotide releasing factor 1)
- FGD1 (FYVE, RhoGEF and PH domain containing 1)
- MC2R (melanocortin 2 receptor)
- POMC (proopiomelanocortin)
- MC1R (melanocortin 1 receptor)
